# ovarian germ cell cancer

Organism: Danio rerio
Source: Alliance of Genome Resources disease annotations
Evidence codes: IEA electronic annotation

An ovarian cancer that originates in the germ (egg) cells of the ovary.

Associated genes (1):
- sall4 (spalt-like transcription factor 4): marker via orthology, IEA based on SALL4 (Hsa)

Identifier: DOID:2156
Synonyms: germ cell neoplasm of ovary; germ cell tumor of ovary
Parent terms: is a ovarian cancer; is a germ cell cancer
